Ubx (Ultrabithorax)
Drosophila melanogaster, TransmiR v3, ChIP-seq

Level 1: binding at a predicted promoter (132):
dme-bantam, dme-let-7, dme-mir-10, dme-mir-100, dme-mir-1001, dme-mir-1003, dme-mir-1005, dme-mir-1007, dme-mir-1008, dme-mir-1009, dme-mir-1010, dme-mir-1012, dme-mir-1013, dme-mir-1015, dme-mir-10404, dme-mir-11182, dme-mir-12, dme-mir-125, dme-mir-13b-2, dme-mir-184, dme-mir-193, dme-mir-2282, dme-mir-2283, dme-mir-2489, dme-mir-2491,
dme-mir-2493, dme-mir-2494, dme-mir-2497, dme-mir-2498, dme-mir-2535b, dme-mir-275, dme-mir-276a, dme-mir-277, dme-mir-279, dme-mir-281-1, dme-mir-281-2, dme-mir-282, dme-mir-283, dme-mir-2a-1, dme-mir-2a-2, dme-mir-2b-1, dme-mir-2b-2, dme-mir-304, dme-mir-305, dme-mir-306, dme-mir-307a, dme-mir-308, dme-mir-310, dme-mir-311, dme-mir-312,
dme-mir-313, dme-mir-315, dme-mir-317, dme-mir-318, dme-mir-33, dme-mir-34, dme-mir-3641, dme-mir-3642, dme-mir-3643, dme-mir-3644, dme-mir-375, dme-mir-4912, dme-mir-4913, dme-mir-4914, dme-mir-4918, dme-mir-4919, dme-mir-4940, dme-mir-4942, dme-mir-4943, dme-mir-4944, dme-mir-4948, dme-mir-4949, dme-mir-4951, dme-mir-4952, dme-mir-4953,
dme-mir-4954, dme-mir-4955, dme-mir-4956, dme-mir-4957, dme-mir-4958, dme-mir-4961, dme-mir-4962, dme-mir-4967, dme-mir-4968, dme-mir-4969, dme-mir-4970, dme-mir-4971, dme-mir-4972, dme-mir-4974, dme-mir-4977, dme-mir-4978, dme-mir-4981, dme-mir-4983, dme-mir-4984, dme-mir-4985, dme-mir-7, dme-mir-79, dme-mir-8, dme-mir-92a, dme-mir-92b,
dme-mir-9370, dme-mir-9371, dme-mir-9372, dme-mir-9373, dme-mir-9374, dme-mir-9375, dme-mir-9376, dme-mir-9377, dme-mir-9379, dme-mir-9380, dme-mir-9382, dme-mir-9383, dme-mir-9384, dme-mir-9388, dme-mir-965, dme-mir-966, dme-mir-967, dme-mir-970, dme-mir-980, dme-mir-986, dme-mir-988, dme-mir-991, dme-mir-992, dme-mir-994, dme-mir-995,
dme-mir-996, dme-mir-997, dme-mir-999, dme-mir-9b, dme-mir-9c, dme-mir-iab-4, dme-mir-iab-8
